Organism: Canis lupus familiaris
Source: Gene Ontology annotations
Aspect: molecular function
Evidence codes: IEA electronic annotation

Genes annotated directly (3):
- AGMAT (agmatinase (putative)): enables, IEA
- ARG1 (arginase 1): enables, IEA
- ARG2 (arginase 2): enables, IEA

Further genes annotated to more specific terms (5):
- ALLC (allantoicase)
- DDAH1 (dimethylarginine dimethylaminohydrolase 1)
- PADI1 (peptidyl arginine deiminase 1)
- PADI2 (peptidyl arginine deiminase 2)
- PADI4 (peptidyl arginine deiminase 4)

GO term: hydrolase activity, acting on carbon-nitrogen (but not peptide) bonds, in linear amidines
Catalysis of the hydrolysis of any non-peptide carbon-nitrogen bond in a linear amidine, a compound of the form R-C(=NH)-NH2.
Identifier: GO:0016813
Parent terms: is a hydrolase activity, acting on carbon-nitrogen (but not peptide) bonds
Child terms with annotated genes: allantoicase activity (1); arginase activity (3); protein-arginine deiminase activity (3); agmatinase activity (1); dimethylargininase activity (1); guanidinobutyrase activity (1); guanidinopropionase activity (1)
